# decreased length of whole organism

Organism: Xenopus laevis
Source: Xenbase phenotype annotations

Decreased length or shortening of the whole organism.

Genes whose perturbation gives this phenotype (2):
- ccdc88c.L (coiled-coil domain containing 88C L homeolog): mRNA injection PMID:16026968
- ccdc88c.S (coiled-coil domain containing 88C S homeolog): mRNA injection PMID:16026968

Identifier: XPO:0103580
Synonyms: short whole organism
